# TP53 (tumor protein p53) (part 7 of 11)

Organism: Homo sapiens
Source: GTRD 20.06
Method: at least one ChIP-seq meta-cluster of the factor in the promoter, -1000 to +100 bp from the transcription start site

Bound genes, continued:
PPP1R15A, ENSG00000229334, ENSG00000245904, AC133106.1, IGF2, TRAPPC6B, TMEM150A, ENSG00000249820, HILPDA-AS1, STRBP, IGLVI-70, SKAP2, CFAP97, RNU6-532P, ENSG00000238262, AC144831.1, EEF1A1P23, ENSG00000237170, AC099542.2, LCN10, LINC00652, GCLM, TRIM11-AS1, MTCO1P40, CCDC91,
AL035425.2, IGLV3-19, ENSG00000267475, POP5, AL138900.2, SNORD3D, LINC01144, GPR68, CFAP69P1, RNU6-369P, TSR3, IGLC5, OR5B19P, ENSG00000267376, LINC01623, ENSG00000231381, OR1F1, NETO1, SCGB1C2, ENSG00000231802, PNN-AS1, USF1, GPR4, BHLHE40-AS1, HMGB3P4,
ZNF587, XRRA1, AC008403.3, BAZ1A-AS1, TBX1, AC134312.6, ABCA9, HOGA1, HNRNPK, SECISBP2, AFF3, ZMIZ1, GNPAT, C1orf167, SNORA6, CSTF1, RPL39P28, SLC60A2-DT, PARP9, AP5S1, MIR412, GADD45A, LPCAT4, ENSG00000275361, AL133371.1,
FGFR1OP2, CCNI, DYNC1LI2-DT, COXFA4, COL4A5, ZNF529-AS1, ENSG00000119812, PRRT4, ENSG00000267552, ENSG00000268205, MAGEA12, ALG9, ENSG00000236936, LOC124908064, MSMP, ZNF273, HORMAD1, SFTA2, RHOBTB2, SSU72-AS1, TEX15, ENSG00000213201, LOC646665, H2BC6, SNHG15,
ZIK1, TOB2, RNF216P1, ENSG00000250645, MCRIP1, ENSG00000231417, ENSG00000217653, GTF2A1-AS1, GCLC, AP007216.2, MICAL2, MAPK1IP1L, ENSG00000275688, IDS, GOLPH3L, ETNK2, ENSG00000225507, PCDHA5, AC012615.4, AP002807.1, SWSAP1, RN7SL735P, PIR, GARNL3, UTP25,
AC113331.1, CCDC197, GLOD4, ENSG00000272154, TBC1D9, FAM86KP, MFGE8, NLRP1, SEPTIN7P1, SPATA24, ENSG00000280367, COPG1, ACTMAP, AP005264.1, CDRT15P3, PPP1R12C, PGLYRP2, AC006157.1, LOC124900516, PRCD, ENSG00000253852, SPACDR, BRD2, AC020743.3, AL139022.2,
ENSG00000254079, SDHAF4, LINS1, SNORD60, PPP1R2, ENSG00000279040, CTBP1-DT, SAP30BP-AS1, EFCAB7, AC092746.1, ENKUR, TOP6BL, ENSG00000278949, RTL8B, ENSG00000236105, CHRNE, MAPRE2, HEMGN, CLUHP6, AC025370.1, SAMD5, CCNJL, MPST, GSTA5, MTX3,
RN7SL76P, ATXN3L, CNNM2, WDR7, ENSG00000270255, ENSG00000261029, TOMM40L, MED10, CCDC195, C8orf58, STAU1, SNRPA1, MKKS, CD226, ENSG00000249743, AC012213.4, OSR2, HSCB, ENSG00000257296, CFTR-AS2, ENSG00000267740, FAHD2B, NLRC4, DENND1A, TAFAZZIN,
CLCN5, MIR574, PPIG, AC098657.2, ENSG00000280281, ENSG00000279281, DDN, TMEM87A, NNMT, VAMP5, ENSG00000283485, AMER1, LYRM4, MYO1G, DDX59, ARHGEF40, PEX5L, ENSG00000250432, PRKD2, HS3ST3B1, ENSG00000253981, LOC124903419, TIGD4, AC111170.1, LDAH,
MIR32, ENSG00000170688, ENSG00000205488, AC016722.1, NDUFB9, ENSG00000281613, MIR5186, TMEM216, VIPR1, GAB1, ENSG00000226220, ENSG00000255672, ANKRD23, C1QL4, BNIP3P32, LONRF1, ZNF34, ENSG00000266304, ENSG00000235424, DCAF16, MECP2, ENSG00000256566, NEDD4, LINC01664, CMTM7,
TNFSF12-TNFSF13, PLSCR2, ENSG00000228953, FAM111A-DT, CORT, EEF1AKMT3, C19orf38, ENSG00000228959, AJ003147.2, LINC01093, LINC00244, ENSG00000269145, MLLT10, ENSG00000261606, ENSG00000265099, C9orf50, ENSG00000235497, EID2, ERICH6, HAGHL, AKT3, LOC124904585, ZNF311, Z82185.1, SP9,
ENSG00000261800, SPATA22, AC009133.2, ZFPM1-AS1, SLC27A3, ZNF839, SEC22A, ZNF548, MIR3936, TNRC6B, ENSG00000260828, RN7SL443P, RNVU1-32, UBE3D, AL137230.1, RNU6-579P, RPL7AP30, ENSG00000223508, FOXG1, ENSG00000256748, PRICKLE1, ENSG00000254067, ADGRG7, LOC105370409, GPR37,
AL583722.3, PPP4R3C, PHF19, AHSA2P, AC093248.1, MIR3659HG, ENSG00000237004, AL358333.3, ENSG00000278995, GRM1, ZBTB16, RPS12P10, LINC02554, SALL3, TLR1, GTF3C4, SLC1A2-AS2, PCCB, CIMIP1, RPS6, DTX1, EIF3B, CLIP2, ZNF160, ENSG00000250910,
GAREM1, MAP1A, CDH10, TTC39A-AS1, ARRDC3, AC119427.1, ENSG00000274414, ENSG00000226962, MIR4705, ACOT11, LOC100419761, ENSG00000259098, ZNF474-AS1, AC124861.1, OR4D7P, AC024559.1, RELA, ENSG00000279601, ENSG00000262583, USP11, ATP2A1, AKT2, RAB3D, SLC7A13, ZFP28-DT,
AC137590.2, ENSG00000226160, PRR5L, KIAA0930, LRRC77P, ENSG00000235108, DLG1-AS1, H3P19, LOC124900421, LINC01732, RAB24, ATP2B3, CASD1, LINC02587, LMF1, ENSG00000244300, LBH, ENSG00000216811, AP003170.3, LOC390332, CT66, PRSS12, KRT8P35, PLEKHG5, PELI1,
STX5-DT, AC084035.1, UBFD1, AC013356.3, RB1CC1, ARL14, MYT1L, OCRL, AC127521.1, SUFU, SMPD4P1, ENSG00000239539, MIR4463, IGSF8, SLC2A9-AS1, PANK3, CSP2, XPO4, SPTBN5, MYL7, RIN1, ENSG00000273217, HOXA5, LST1, CCDC27,
ENSG00000262633, EFCAB14, C9orf43, RNA5SP483, OR2T10, NPTN, ENSG00000229437, METTL21AP1, ENSG00000213297, C20orf96, CLIC4, FAAP100, MAPKAPK2, AC067930.1, AL078612.1, BLMH, TENM4-AS1, LBHD1, PKD1, ENSG00000229715, ENSG00000233846, PIANP, LOC105372990, PLEKHG7, RPL34P26,
AQP7, LY96, RAI14, ENSG00000260742, RNU6-961P, CMAS, RN7SL51P, RDH14, VMA12, ZNF561, CKB, GLDC, COL17A1, LDHB, ENSG00000270709, ZNF528, LY86-AS1, SLC6A3, SWT1, ENSG00000254042, AL583839.1, AC074212.1, PYGO2, USP14, AC006482.1,
RPL7AP6, ENSG00000213513, FARS2, XRCC3, FOXD2, ANKRD62, AC026401.1, AEBP1, PTGES, AC009831.1, ARLN, IL34, ENSG00000260382, MST1R, TNFAIP1, KCP, ENSG00000162840, RNU6-1113P, AC055716.3, AC103952.1, AC136475.5, MISP, TM4SF19, RBM28, PROX1-AS1,
EPHB3, NF1P5, ZNF416, RGS9, HYAL1, LGALS4, AC068473.2, SLC25A36, FYRD1, ENSG00000279679, PDIA6, LGALS3, SMNP, RPS3AP36, TRAP1, KCND2, NUS1, DNAAF19, SNORD115-22, NOP58, KLHDC9, TRGJ1, ENSG00000251604, RNU6ATAC38P, ENSG00000251516,
PCGF3, TOMM70, DKK2, CRHBP, LOC101928682, HSBP1, TRAF3IP2, ENSG00000254733, DEPP1, ENSG00000263627, FGF21, PLAG1, ARMC1, SYAP1, FRG2IP, ENSG00000224916, PARP8, NKTR, PIK3CG, CDKN3, LOC400748, LOC124902108, ZCRB1, ENSG00000272282, RNU6-826P,
ENSG00000239559, AIFM1P1, TIGD6, EIF2B2, EAF1, NREPP2, HTR1A, MIR6799, PCBD2, KATNA1, ENSG00000256007, RN7SL152P, CHUK, SNRPF-DT, ADAMTS19, LINC01352, FIG4, AL161638.2, MIR1243, EMG1, AC011445.2, ZNF37A, NUBP1, BCL2L2-PABPN1, ZNF675,
DGCR5-1, THOC3, NRG3, FOXN3, SRCAP, RNU6-288P, STARD7, ANKUB1, CCT2, HNRNPDL, RTN4RL1, ACTN4, OR5P1P, SOX5-AS1, DHRS4, KAT2B, ENSG00000240790, MIR4528, ADCY3, CRYBB2, PAAF1, HOXA-AS3, CRYGS, ZBTB49, DTX2,
CTRB2, PDZD7, LRSAM1, VN1R53P, UPK2, PLEKHA4, AL133387.2, MALRD1, POC1B-GALNT4, SEPTIN7-DT, SPRYD4, AL122125.1, MIR4740, BRMS1L, AC019211.1, DUOX2, PARP15, PGBD5, YAP1P1, IL36G, RASA4B, LINC00336, ENSG00000225264, AC122719.2, HPX,
GNAI1, U62317.2, C5AR1, SLC22A20P, TDO2, ASIC3, MTM1, IZUMO1, MRPL47, RAD1, EXO5, TMEM17, C8orf74, MED13, SULF1, TUBB8P6, DCHS1, AC020765.2, NQO2, TARS1, RPN2, TTC9, INSIG2, EPB41, AC106037.3,
SRA1, ENSG00000283143, WDR35-DT, WT1, UTP11, KCNA1, ZMYND11, LINC00964, NT5C3B, MAPRE3, PPARGC1B, AC007566.1, NAA80, ENSG00000232489, SCAND3, ENSG00000249924, PDGFB, ENSG00000249786, KRT42P, AC135279.4, HGSNAT, ENSG00000266978, ENSG00000228037, ENSG00000280078, UNC45B,
MYO1E, AC005355.1, ZNF154, ENSG00000282988, CSTF3, ENSG00000259897, SDHAP3, RN7SKP193, SENP7, SNHG11, ENSG00000276570, LINC00173, SLC7A11, ENSG00000237249, ENSG00000227248, IGHD3-9, RAB19, MRM2, CENPF, ALDH1A2, SERINC5, PRPF40A, EOLA1-DT, DCTPP1, EXOC3,
HSD52, AL121672.1, PTGR2, ENSG00000259242, ENSG00000258982, NELFCD, AC114812.2, ZNF236, SNX6, POLRMT, IDH1-AS1, SGCD, UBE3A, DIABLO, ENSG00000260702, ACKR3, LINC01258, REN, SRRM3, ITPR1, SCARNA2, SLC66A2, AL159169.3, PHIP, LOC124904434,
ZNF91, LINC01606, NSG1, TOMM34, ENSG00000267121, ENSG00000270335, ANKRD34A, ENSG00000250508, MTRF1L, ENSG00000253885, AC133540.1, CRIM1-DT, FBXL5, BRD10, RN7SKP134, SAMM50, RBM44, LINC00870, RN7SKP128, TMEM184B, AP001972.4, KCNG3, SUGCT, LINC02518, PEPD,
LINC03143, PPIAP46, YME1L1, RPS13P8, RAD54L2, RAB7A, RNU6-1313P, AC244517.11, LPIN1, MIR649, SYNJ2BP-COX16, AC019349.1, PDIA5, DR1, LOC105373757, ENSG00000253618, AC026991.1, DYNLRB2, MYOZ3, CYP27C1, MAFK, RPL23AP7, FANK1, IQSEC2, AL662884.1,
ANGPTL3, NGRN, AL020994.1, CEP63, CD300A, AP001469.3, DGCR8, ZNF79, EP400, CD300C, GFUS, ENSG00000230630, AC124067.2, AC004223.2, AK3, NIBAN3, ORAI1, SLC29A2, TUBB3, AC016405.2, GPC4, ENSG00000233098, LINC00229, LSM12, LOC730668,
ENSG00000279518, CRB3, LINC02425, AL627171.1, NFS1, ENSG00000233313, ARID3C, RNU6-1308P, LURAP1, AC104662.2, INS, RNF126, AL121759.1, ELL2, ENSG00000248740, ENSG00000226314, ENSG00000283553, FGFR3P3, AC027307.1, DLC1, SLC22A7, FASN, EMC3, PHYH, NRXN2,
TMEM200B, ENSG00000267340, RBM24, ENSG00000270797, ENSG00000273297, PRRC2C, SUMO3, INKA2-AS1, RN7SL140P, AC007952.6, ENSG00000229999, LINC02844, MSANTD2, ENSG00000225510, TCTN2, CYP2J2, ZPBP, SLC35F3, AL627230.2, FZD7, MIR6860, RNY1P16, ENSG00000223612, PAK2, LINC01399,
PRSS30P, SOCS3-DT, ENSG00000231525, ARPP21, AL132655.2, MELTF, ZNF511-PRAP1, LOC124900519, AC007991.3, LOC124904535, SEC23IP, CYP2S1, ENSG00000227227, POLA2, DOCK11, MEMO1P4, FGFR4, AP002518.2, ENSG00000258924, PLAAT3, LINC00879, ENSG00000228938, MIR548O, TSNAX-DT, CASKIN1,
CSNK2B, UPP1, SNORD114-21, BAIAP2, ZBTB8B, KRTAP9-9, ENSG00000249319, FAM47E, DENND3, AP001046.1, AC254629.1, GSPT1, MAGI1-IT1, RNU6-1160P, RP9P, PRRT2, CCDC86-AS1, ENSG00000242154, POLR2J4, ENSG00000237308, ZNF780B, HPS6, PDZRN3-AS1, DFFA, ATP6V1D,
COMMD3-BMI1, SPATA31J1, SLC17A8, IVNS1ABP, EXOSC5, STYXL1, MRPL30, HOXB-AS4, KCNK12, GARIN1B, ENSG00000281620, AIDA, ENSG00000150526, PCDH17, ALG12, MTATP8P1, STX6, ENSG00000252839, ENSG00000267360, MMP14, HSD17B1P1, ORC5, PKN2-AS1, MT-TI, PABPC1,
AL445649.1, PIKFYVE, ZNF14, RPL13AP27, TMEM39A, AC084018.1, ENSG00000270296, TGM6, ENSG00000227236, HYMAI, ENSG00000236257, GZF1, LINC02897, ENSG00000166104, AC130651.1, ZFP62, ENSG00000279014, RNU6-675P, ENSG00000236677, RNU6-728P, SLC34A2, TMEM53, ENSG00000198454, ZNF730, TMC8,
ENSG00000258728, NUTM1, SLC15A4, LINC02458, AC022167.2, ENSG00000279814, MTOR, LINC02381, AL078581.4, BATF2, SCLY, H3-3A, C14orf180, OTUD4, ENSG00000229457, AP001062.3, SPOP, LINC00304, C19orf44, MORN5, GFOD2, BTNL12P, HSD17B10, PIK3CD, CNBP,
ENSG00000250195, ENSG00000259316, IRS1, NAMPT, AC137630.3, CNTRL, LINC01465, CLK4, ENSG00000270342, AC022509.3, ZBTB1, ENSG00000274562, ENSG00000265008, PRG4, POLR1F, ENSG00000258706, SHLD1, ASB10, IGLJ5, ANLN, AL392046.1, S100A8, FGF20, PDE4DIPP6, TRAV20,
AP000439.3, AC003043.1, LITAF, ENSG00000264714, ARHGEF1, TMEM74, LINC00160, CETN3, RMND5A, SPMIP10, SCN5A, MYCBP2, TMEM47, RUSC2, FLOT1, ZNF524, LINC00484, ENSG00000273049, ENSG00000254801, PRSS33, TMPRSS4, LINC00506, MIR548A3, ATP11A, FBXO45,
JMJD8, C8orf76, ENSG00000279363, ENSG00000228499, ENSG00000272068, AC008763.1, GRM2, ENSG00000232768, ENSG00000249898, LOC101928295, ABHD17A, LGR4-AS1, EML2, ENSG00000225675, ENSG00000240463, ENSG00000260851, LUC7L3, MCIDAS, C1orf116, USP20, SNORD58B, PRPF8, TMEM92, LHFPL6, AC093072.1,
EIF2AK1, SPMAP2L, RN7SL784P, SNORD14C, MSH2, ULBP3, COMT, SNX18, ENSG00000226570, MSH2-OT1, AL121790.2, LERFS, LINC01987, ENSG00000274322, DPY19L3-DT, ENSG00000233737, VPS13A, TRGV4, TRAPPC2L, ENSG00000235084, SEPTIN2, CEACAM6, LSINCT5, MED31, ENSG00000254860,
PTPRA, ODF2, TVP23C, ZNF773, POLD4, NDFIP2-AS1, ASNS, AL355076.2, GEMIN7, ENSG00000271418, ENSG00000249744, ALDH5A1, ENSG00000261067, CNIH4, ALPG, STRIP1, KLHL18, AC018521.2, AC092925.1, MRPL13, PLBD2, SMYD4, ABHD12B, LINC03093, ENSG00000264373,
BRD3OS, TRGV8, PCBP2P3, AC005696.1, PSMD2, AP001180.2, TBC1D3P1, AL353622.2, MTMR14, SYT13, TCF25, AMZ2, CD1A, RN7SL391P, HTR6, DNTT, ATF4, ENSG00000231793, AC109309.1, ENSG00000283571, LOC105370645, ENSG00000270876, NRGN, LOC124900366, LINC00607,
GJB6, RPL41P2, TMEM147-AS1, TLDC2, FAM186B, AC103564.1, ENSG00000238132, ENSG00000224256, RNVU1-2A, FYN, ENSG00000228695, ENSG00000186854, RPL34P18, AL353801.3, EFCAB14-AS1, CEP89, MYRF-AS1, AC025580.3, SLC4A5, BPIFB1, KIF3A, MYH9, MIR4695, UBL5, RNU6-615P,
CHN1, FUCA1, ENSG00000248895, VAV2, LINC01460, CCDC134, LINC02192, BRINP3, SCAMP2, SHANK2-AS1, MCM3AP, IER5L, ENSG00000262271, PTAFR, MXRA8, TRIB2, LINC01843, LINC02688, EVA1A, SQSTM1, CDCA3, LOC124900268, TRIM58, NDUFS3, ENSG00000279450,
FGF12-AS3, CLTA, MTA1-DT, MGAT3, TGFBR3L, HOXA3, LYPD5, ENSG00000279538, COPS2, SENP6, LLGL1, LINC02098, SCD5, NAIF1, NLK, SLC22A1, NFKBIA, IGHV1-3, AC104389.5, AL353052.1, CBX3P2, DGLUCY, LINC00570, SMCO4, WNT9A,
ENSG00000275948, MIR6089, CCAR2, AC100768.1, ENSG00000133961, AC005972.3, GID4, CFL1, AC139493.2, NRCAM, ZNF622P1, ALDH3A1, PHF20, DCXR, LINC01978, TSPAN18, CDC20, ZBTB44-DT, FAM86FP, WLS, ENSG00000233578, LINC01500, GDF11, TMEM127, LINC02009,
FOXF2-DT, TEX48, ABL2, MIA3, PCDH19, YPEL1, ENSG00000261353, AC080129.1, AC020658.3, PI4K2B, STMN1, EDRF1, PIEZO2, KLKB1, FMC1-LUC7L2, AL139383.1, NRDE2, SPATA31B1P, SEC14L2, LLPH-DT, NR3C2, RPL5, FKTN-AS1, AC118755.2, STK3,
PRKCSH, ABALON, LIAS, SNORD38B, ENSG00000243024, ENSG00000196605, AC004854.2, SNRPB2, DENRP4, ENSG00000226041, RGR, ENSG00000273265, AC009117.2, CNRIP1, SGO2, DNAJA3, VASP, ENSG00000270149, PEX12, MIR31HG, MSRB1, TCP11L2, PLXNC1-AS1, CD93, WNT7B,
CCDC42, KCNH2, ZSWIM6, AL591895.1, MTND5P16, RXFP4, ENSG00000228293, SAP30-DT, EEF1AKMT1, ZMYND8, ENSG00000259215, KLHL22, ENSG00000280778, PDXP, LINC01892, CASP7, TMEM256, CSRNP2, ECM1, MIR4252, MRGPRG-AS1, SPSB3, IFIT1, ENSG00000273046, ARHGEF2,
DUBR, ZBTB4, SNORD18C, WDFY1, FUT8, ESCO2, ENSG00000278993, SUSD4, DSCR10, MIR4435-2, RPS3AP10, SLC5A4, ENSG00000188280, ESYT1, TNFSF13B, TGDS, ENSG00000237158, AL357314.1, WBP11, AC106799.1, BTN2A1, COX7A2, B3GALT1-AS1, CISD2, MRPL57P6,
MIR6728, TIMM13, H3C7, TRBV11-1, LOC124902769, ADCY2, SPATA3, AC117394.2, STARD3NL, LINC03064, LONP2, BAZ2B, MYG1-AS1, LINC02684, LINC00602, AGO3, TAX1BP1, MSRB2, AC016877.3, DCDC2B, MST1, MAPK6, GLUD1P3, ZNF691, FN1,
AC063919.1, AL512791.1, RETREG3, MIR505, AC242426.3, ATP6AP1-DT, PDLIM1P4, KCNJ3, MIR1227, DRG2, PPIEL, NCSTN, LOC780529, MISFA, MIR1470, FAM221A, NCAPG, FRMD6, PPP2R5B, MIR378J, DHODH, C1QTNF4, TBC1D22B, ENSG00000236939, ATP10A,
DONSONP1, TTC9C, LINC02912, BLTP2, ENSG00000275406, ADAMTS18, FDFT1, ENSG00000258539, CENPM, AC069234.1, TRBJ2-5, ENSG00000204637, ENSG00000250027, MBD1, ENSG00000268282, ENSG00000213483, TIA1, CD302, ENSG00000237931, CTBS, H4C12, RAD23A, ENSG00000256196, ENSG00000234773, RPL23AP8,
BLOC1S5-TXNDC5, FAM199X, ENSG00000224082, DARS2, AC243965.2, AF129075.2, SNORD24, RNU6-1175P, ENSG00000213277, ENSG00000213443, LPCAT3, AL160291.1, RN7SL418P, ESRRG, BMP7, ENSG00000223657, FSD2, AC005304.1, RNY4P34, ENSG00000259642, WIF1, C1QL3, ENSG00000275834, EFTUD2, RGS5-AS1,
NAALAD2, REPS2, ENSG00000279472, ITGA4, ENSG00000231084, AL160411.1, ENSG00000279322, RNU6-1299P, KRT16, ITM2BP1, RNA5SP155, DTYMK, GET3, AC106895.1, LRRC24, MUC17, C14orf39, SDR39U1, FTLP8, SLC49A3, NEMF, COQ3, PARM1, PPP2R5A, ENSG00000279096,
ZNF793-AS1, SSNA1, ENSG00000233885, KAZALD1, UNC79, TTC12, SEZ6, ENSG00000229976, ENSG00000260877, TELO2, ADAP2, AC027018.1, ENSG00000260249, SLC25A42, AC245452.5, HS1BP3, MIR30D, PGM2L1, CA5BP1, PAQR8, GNL3L, ZNF385A, ENSG00000262294, NMU, BFAR,
MIR8087, SMAP2, AC132938.1, TBP, AC009975.2, ANKRD11, ELOVL6, PTGDR, MYL12-AS1, AL136361.1, CHCHD4, ENSG00000188185, AL138921.2, TNPO3, AC023669.1, ICAM4, RNU6-139P, BTBD9, H2BC18, RAD21, AC018926.2, HSPA8P15, ENSG00000226420, KRTAP10-1, ITFG2,
ENSG00000272884, MILIP, NSF, ULK1, ITIH1, CLRN2, BRWD1, MIR1289-1, ENSG00000213189, TMEM11-DT, MIR4487, ENSG00000283529, ESYT2, AF064858.3, ZNF174, ENSG00000227205, TMEM184B-AS1, LOC101929413, FBXW4P1, CHCHD1, AL137078.1, ENSG00000269303, ZNF37BP, FOCAD-AS1, FCER2,
LINC01101, ENSG00000198211, ACE3P, AC009054.2, COL22A1, ENSG00000228327, CCDC142, HNF1A-AS1, TXNDC5, RNU6-841P, DHFR, TDRD3, KCNJ16, GPRASP2, C13orf46, SMC1B, AC022167.1, GADD45GIP1, GABRA3, BAG4, TUBA8, RNF2, LPCAT2, HEXIM1, ZNF470-DT,
C12orf75, PLCE1-AS1, MYO19, HSPBP1, PDK4, PARVG, RN7SL159P, AC006148.1, AC010907.2, AFAP1L2, STAG3L5P, TMC3, IFT20, ENSG00000253771, CNNM3, ARFIP2, CYGB, GLCCI1, YJEFN3, AC092119.2, LOC101060000, GALNT7-DT, AC135178.4, RNU7-73P, IER3IP1,
CASK, SNHG19, SLC13A5, SNCAIP-AS3, AC027601.3, AL157813.1, RPRD1B, HMGCR, AC091133.3, ST6GALNAC4, AC010333.3, PLD1, ARHGEF33, EPAS1, BNIP3, RPL26P6, APOL6, PROX1, PROCR, LINC02981, EMC2, RBM41, MRNIP-DT, ABHD14A, AC129492.2,
RBPJ, MAGED1, ENSG00000224968, ENSG00000229068, RPS15AP40, WASF1, FYB2, ENSG00000267265, HIP1R, VANGL2, SLC16A7, ENSG00000226558, MYDGF, SNORA60, ENSG00000271498, ZNF251, RNF113A, LOC100652758, GPX7, ENSG00000277041, KHK, MAP2K7, AC113615.1, SLC17A6, ZC3HC1,
SNX25P1, ESD, ENSG00000234680, DNAJB1, ENSG00000228814, RACK1P3, TNFRSF10D, RPL10P9, TAGLN, LOC105372558, ENSG00000225960, ENSG00000264668, SLC25A24, SERBP1, MT-TS1, CTXN3, RHOJ, ABCC11, FICD, SLC6A14, MRPL49, SLC13A3, LINC01108, MARCHF2, CASP10,
TRAJ26, AC092954.2, NUDT16-DT, ENSG00000259720, PCAT7, AL592309.2, ENSG00000258981, DPP10-AS3, PAXIP1-DT, ENSG00000231622, AC011510.1, RARA-AS1, ENSG00000226942, MIR5695, WWTR1-AS1, TCTA, MIR3195, ENSG00000259632, Z82217.1, STUM, ENSG00000225705, ENSG00000260031, ENSG00000223505, TMEM266, NTN4,
ZNF506, SSR1, ST7-AS2, PLEKHA3, LINC00613, LINC00898, ENSG00000275315, ENSG00000255513, AL359317.1, AC027763.2, DLX6, PUS3, RPS16P1, SERTM1, ENSG00000229468, ENSG00000238063, GRIK4, PLBD1-AS1, SLC25A3, EIF3E, MED28-DT, RPS10P13, LAMB3, AP001350.1, IGLV3-12,
CYP26B1, ENSG00000244283, APCDD1, ENSG00000234800, SLC11A2, LINC01011, PRADX, RN7SL146P, ENSG00000211674, SCML2, DDX27, LOC124900562, AL603840.1, ENSG00000224579, MIR3143, NUDT12, TMEM132E, MIR3131, AL645608.4, ENSG00000268465, TFPT, EFR3B, PCSK1N, PCED1CP, ENSG00000234279,
SPECC1L-ADORA2A, ENSG00000270248, MKRN2, RAD51, AC073050.1, BCORL1, TET3, EBF1, FBH1, ENSG00000265421, ENSG00000267477, ENSG00000266950, GPKOW, ENSG00000217314, EVPLL, MSRA, AC015849.2, VAPB, TSTD1, AIPL1, AASDH, ENSG00000259675, PLPPR2, MARCHF1, SYNJ1,
FAM241B, ZNF18, ENSG00000282907, ENSG00000254917, LINC00933, ENSG00000235060, TESMIN, KIF21B, AP003119.3, ZDBF2, MICA, IGKV1-6, RAD51AP1, ENSG00000260328, ENSG00000267598, CDKN1A, RPL18AP3, ENSG00000228711, NXPH3, DPYSL4, LARP4, APOC1, PANK1, TNFAIP6, PKIB,
ENSG00000228242, WFDC2, SUCLG2-DT, B4GALT3, VPS4B, ST3GAL1, ENSG00000266995, STIM1, LOC124900434, AC023510.2, RPL36AP26, DCUN1D2, MLST8, MINAR2, NCKAP5, ZNF721, ARHGAP27, AC007620.3, ENSG00000246982, AC007731.3, ENSG00000248128, CCDC74B, ASF1B, LRATD2, ENSG00000240033,
ENSG00000256540, ENSG00000280416, ANKRD53, COL4A4, ENSG00000283619, ENSG00000272205, AC019131.1, CHST1, SLC24A1, ASPHD2, SULT4A1, PRSS36, BCL11A, ENSG00000171570, NAT10, SNORD9, RNU6-992P, CCNB2, ENSG00000230668, ENSG00000243877, CTNNA1-AS1, AHR, AC108097.1, ENSG00000253633, YIF1A,
AC120024.1, ENSG00000257847, MAPKAPK5, AC005972.1, SLC2A10, SNORA73A, LOC100288590, DIAPH2-AS1, CA9, UNC5B, LINC03051, ENSG00000237923, MCF2L2P1, PVALEF, MED30, NRSN1, AL353581.1, FCRL6, ENSG00000255198, OR5T2, GLYCTK, TUNAR, WIPI2, DPP3, AC018926.1,
NUBP2, ZDHHC18, RNA5SP221, AP001085.1, KDM5A, AC025262.1, KRTAP9-4, ENSG00000241211, ZNF586, AC009120.2, SIGLEC14, PI16, SNORA70D, RNU6-1013P, CYP39A1, NIPSNAP2, ENSG00000276670, SLC2A8, ENSG00000270111, MIPOL1, MIR6871, FAM169BP, MAN2A1, AL157371.1, GMCL1,
ENSG00000227262, ENSG00000256164, TPPP, HYAL3, AC023794.6, PLEKHB1, SRFBP1, NLRP11, IL36R, KPNB1, RNU4-78P, ENSG00000280151, AC026785.3, ENSG00000276210, DRAXIN, SCARB2, ADCY1, SNAPC5, GRK7, SMYD3, SMAD6, TLX2, TEX41, ENSG00000280544, ZNF263,
SIPA1L1-AS1, AL359182.1, ZNF644, ZNF775, RN7SL869P, AQP9, DISP2, ENSG00000261202, ENSG00000241825, TSEN15, SYTL5, MORF4L1, KLF14, CASP3, SH2D4A, GNGT2, SGSM3, SELENOW, GNG10, ENSG00000183514, AC135048.3, AL009181.1, CPT2, P3H4, MT-ND2,
MAP4K3-DT, HARS1, MIR550B1, FAM227B, SLIRP, ATL3, TRERF1, FBXL6, CACYBPP3, EIF3K, SNX30-DT, MUC16, EEF1E1, ENSG00000242736, ENSG00000228928, RNU6-450P, HCAR1, LETM1P1, CYP3A51P, ENSG00000265750, GAPDHP51, P2RY11, OR51H2P, ENSG00000226472, AP001269.4,
GSAP, AL109614.1, PNMA1, ENSG00000233047, PHAX, RN7SL684P, ZNF672, SPEN, ZNF573, ENSG00000237193, ENSG00000257718, NLRP10, PSMD4, KRTAP4-5, ENSG00000253234, CCNB1, DNAH12, SPAG5, AKR1B10, RPS28P8, ENSG00000224987, PAPSS1, LOC729532, RTN4RL2, ENSG00000279187,
LOC645967, TTI1, ENSG00000225885, NTRAS, C11orf91, ENSG00000252850, PDZK1, MATCAP2, L2HGDH, THYN1, CIITA, ENSG00000260905, APOD, PLA2G4B, ENSG00000233684, FRMPD2, ENSG00000278589, DLG3, SACK1F, MROH5, TUFM, SLAMF8, SFT2D3, Z97653.1, MIR124-1HG,
AC104063.1, SUGT1-DT, ENSG00000258623, CTSE, ENSG00000244239, OXCT1, CEP70, MIA2-AS1, LINC01007, ENSG00000265690, GAB2, ENSG00000251348, RPL21P122, MSLNL, LOC101927847, CRIM1, ENSG00000225336, SLC37A1, AC118658.1, ENSG00000235408, RNA5SP274, TCIRG1, MTHFD1L, MAGI1, P3H3,
DLX2-DT, AC068987.1, AC078929.1, GDAP1L1, ZNF214, LINC01829, ITK, DEDD, ENSG00000272752, ENSG00000229582, ENSG00000186448, RN7SKP222, LINC02742, MIR4696, RCSD1, CATIP, RBBP7, VEZT, MXRA7, LOC105378289, RPS18P10, PDXDC2P-NPIPB14P, UQCRB-AS1, DPH2, ZFP69,
RN7SL385P, MIR7973-2, AL355870.1, LOC124900314, TXNDC11, PTPRS, CDH11, CIMIP7, INPP5E, SLC1A5, MIR7850, AL592146.1, OR52T1P, CCDC97, ENSG00000267088, HIVEP2, MMP9, LARP7, SPART, CYP2R1, RN7SK, HNRNPKP4, BNIPL, AC005614.1, CARD10,
KIN, ENSG00000276991, ENSG00000277809, LOC124903670, GPT, LOC389199, CCS, CASZ1, LOC100420880, LOC339966, ENSG00000272459, NALCN, TSPAN5, KLHDC7A, AL603756.1, ECSIT, ENSG00000264772, B9D2, PEAR1, MCF2L2, RPS18, FCMR, FAP, AC133065.1, AC010132.4,
SRI, SLC5A10, COX5B, ENSG00000231392, ENSG00000260347, AC005736.2, SNORD82, AC009118.2, MZT2A, MTUS1-DT, H3P46, MACF1, LINC00987, PRKAR1B-AS1, EDIL3, ENSG00000279106, RPS9P4, RTN2, LINC02633, LINC01339, TMEM138, RPL9, ACOD1, RBPJL, ENSG00000258813,
ENSG00000271991, SRCIN1, DIRAS2, AL499627.1, PDE7B-AS1, ENSG00000229931, TRNT1, ARF5, LINC01506, ENSG00000243402, GLIPR1, NUP88, LOC105372988, RNA5SP432, VASH2, MIR191, GTF2B, LINC00707, AC067852.3, ENSG00000254747, MRM1, GNS, PLSCR5-AS1, AC017083.1, AL513218.1,
CACNA1B, DGUOK, ENSG00000226961, GHRL, MTCYBP42, AKIP1, ENSG00000235782, LINC02371, CDK2, LRRC57, RN7SL731P, ENSG00000280024, KCNQ2, AGXT2, MND1, DUSP23, FAUP4, PHTF2, ENSG00000279407, DESI1, RPS4XP4, SYCP3, HINFP, F7, PRLR,
ENSG00000273269, ABCC12, AC134772.1, TAL1, ZKSCAN5, ENSG00000224616, RNPC3-DT, MIR375, RNU7-14P, LINC01511, NPBWR2, SHCBP1, TMEM107, RNU6ATAC19P, ENSG00000239556, CEBPZ, ENSG00000224886, AUNIP, ZYX, GUCA2A, N4BP2, UTP18, ENSG00000229498, AL021026.1, ENSG00000280121,
WDR97, MIR1249, LINC01140, MIR544B, DAD1, LCE1B, PHB2, ENSG00000183929, PTPRCAP, GPM6A-AS1, HHATL-AS1, SYPL2, CDCA5, BTG3, MRPS6, ENSG00000271949, ENSG00000255967, AIMP2, SND1, AVPI1, NHLRC3, PTX4, DUSP3, ENSG00000261617, MIR100,
SPEN-AS1, ZDHHC20, AL138762.1, LINC00945, PRUNE1, TTC33, LINC01513, AC008738.5, GAN, DCDC2C, FRS2, ENSG00000259195, PPP4R2, MYC, GSTM4, C5orf58, AL355297.3, TGFBR3, SIRAL1, AMER3, CAMK2N2, ASB7, ENSG00000257830, ENSG00000273112, CHMP2A,
TBILA, RAD51D, TMEM42, AC023906.2, SNRPF, SYNPO2, FRRS1, ZNF133, DLEU7-AS1, COX19, ABCA2, SEPTIN4, AC012501.2, ZNNT1, OCIAD1-AS1, RNU6-1191P, RALYL, AC090109.1, SAP18P1, ENSG00000197258, ADPRM, ENSG00000128692, RPS17P6, ENSG00000214578, KCNC4,
LIN28B, LCE3E, ENSG00000279879, AC004241.4, NAV3, ENSG00000283367, ATAD3C, ENSG00000244213, FAM167B, AP003486.1, CFAP73, NELFB, ENSG00000167807, DNTTIP1, AC108058.1, AMFR, ENSG00000268266, LOC124905951, AL357078.1, KYNU, NIPSNAP1, LINC02583, SMIM28, OPTN, STK40,
RN7SL473P, ZP3, ENSG00000262067, AL031665.2, DPY19L4, ENSG00000259338, ENSG00000231550, SYT14, RNU6-200P, PIGF, LOC124900277, ENSG00000247844, LOC105374428, ENSG00000242686, SSTR5-AS1, INO80, ENSG00000250061, AL645608.2, LOC105372143, LINC01128, FIP1L1, RNU6-830P, ENSG00000243507, ENSG00000250658, ENSG00000239500,
SARNP, ESRP2, CZIB, ABHD18, HJV, PCDHGA7, IL1B, BCRP4, ENSG00000231261, RNU6-520P, GSDMD, NCOR2, ENSG00000277718, LINC01600, DNAJC18, SULF2, CDK13, ATP6V1B1, MPC1, TFDP2, AL592494.2, CFAP52, ENSG00000227177, SNORD86, CEP97,
DENND2D, PBRM1, ELOA-AS1, SRGN, COL18A1-AS2, GABRB1, TBC1D3P7, CBX1, MTFP1, KIDINS220, RNU5F-1, DCAF12, SDR16C5, CALHM5, AC100835.1, AC012507.3, ZNF660, ZSCAN26, LOC105371856, GACAT3, RNF216, GAK, ENSG00000253683, POPDC1-AS1, SBF2,
RAD51-AS1, SPG11, KRT7-AS, SH3PXD2B, TERF2, ELOA, JAG1, RPL13AP22, ENSG00000265415, CDIN1, AC010531.7, FBXL20, LRRFIP2, PUS10, ZNF256, AC025857.2, COL4A2-AS2, EHD1, ENSG00000255327, ENSG00000258452, ENSG00000246323, AC008641.1, SORBS1, ANKRD65, H2AZ2-DT,
ENSG00000262420, ENSG00000264057, ENSG00000232600, KHDC1-AS1, ATP1B2, STAP2, ASNSD1, AL359915.1, ZNF264, DRP2, POLR2E, CHRNB4, CPLANE1, CLDN5, ENSG00000228050, FANCA, LOC101927839, ENSG00000280303, KCNK4-CATSPERZ, GNL2, LONP1, ENSG00000232412, CELF4, AL138767.1, ENSG00000256128,
ENSG00000260976, KCNJ2-AS1, ENSG00000260658, LRRC47, ENSG00000234689, MTO1, LARGE1, APOBR, AC004817.2, HAUS6, RSRC1, AP003115.1, CLCNKA, AF124730.1, TPTE2-AS1, LINC02777, RYR1, B3GNT7, LIME1, CARM1, LINC01508, ISY1-RAB43, DPPA3P6, ENSG00000215811, ENSG00000263963,
FAT2, ZNF701, SGMS1, FMO4, PTEN, RPL32P6, TMEM139, PTPRC, CDCA7L, EPHX1, TRAK1, LOC100420583, KCNJ5-AS1, HEIH, ARAP2-AS1, SNORD116-12, KRT8, ENSG00000237887, RPLP1, ENSG00000280171, ZC3H6, ENSG00000234595, LINC00523, MIR3909, CBFB,
RPL36AL, CD3D, ENSG00000225212, G6PD, CA1, ENSG00000271335, ENSG00000279413, ENSG00000166272, LYZL6, ARPC5, KRT14, TMEM121, RBM26, TSC22D4, ENSG00000204403, WNT1, UMODL1, GJC1, SLIRP-OT1, ENSG00000281039, TMEM59L, DUSP2, DSTNP3, POFUT2, PAX6,
AC007491.1, ENSG00000267417, YWHAE, CACNB1, ENSG00000264545, APOBEC3F, WDFY4, LRRC55, TOPORS, PTBP1, LOC100419712, KCNC2, ATR, RNY1P11, MAP6D1, ENSG00000231566, TRG-AS1, MTERF4, SLC25A3P1, CLIC3, ENSG00000251317, CDYL, ENSG00000257433, SNX19, LOC105369147,
EVI5L, COL2A1, LOC105373974, ENSG00000260475, EEF1DP8, SNORA69, HBQ1, KCNJ12, KCTD9, VEGFC, KAT7, NDUFB2, LENG8-AS1, FBXL7, CDKN1B, UPF3A, LINC02662, ENSG00000281655, ENSG00000267059, MIR3663, FAM161B, ENSG00000267692, ASB4, OR56B2, NBPF3,
ASCC2, ENSG00000281641, Z83818.2, LPL, PHKG2, RNA5SP417, FAM76B, MDFI, ENSG00000283233, FOXP4, FPGT-TNNI3K, SH3GL3, TRPM4, MSX1, FLT4, FOXP4-AS1, LINC00917, RNU7-27P, AREG, MIR6892, CPA4, MTCL1, RPL13P12, LOC124900377, RSKR,
AC005042.2, AFG2B, SCARF2, ENSG00000219529, RASIP1, ENSG00000255992, ENSG00000251209, RPL21P133, ENSG00000255471, LOC105369728, LIFR, SDCBP2, PI4KB, CEP15, BCAS3, ENSG00000245322, FBXO32, KIFAP3, ENSG00000248215, ZFAND3-DT, CCP110, MIR323B, AC243547.2, NR0B1, RN7SL3,
PHKA2, C1QTNF9B, ENSG00000263917, DHRS2, TXLNG, ELOVL7, MIR613, ENSG00000276784, SGK1, ENSG00000236325, AC008937.1, GABRA6, TRAJ58, DCAF15, SAR1B, ENSG00000281657, ENSG00000254635, HOMER3, ARPP19, AL606760.2, NHSL3, ENSG00000271482, ISL1, ZFPM2, PHPT1,
GATB, ENSG00000254953, MIR4432HG, MIR3929, MCM10, TMEM134, VMP1, C2CD4B, SLC4A8, SLC9A2, TM4SF1, ATF6-DT, ENSG00000223455, DAZAP2, TFPI, MARCHF10-AS1, AC087521.3, AC131009.2, INSM2, EPHA1, KLK8, C2orf76, CRYZ, XPO1, SNORD26,
MBD2, ENSG00000144455, GNAO1, AC079760.1, SLC38A11, VWA3B, CAPZA1, MANBA, SLC31A2, NAXD-AS1, ENSG00000233974, SEPTIN7P13, TIMMDC1, EML4-AS1, RUSC1-AS1, AC127024.2, NAB2, ZCCHC14, ASGR2, RNU6-8, BAZ2A, LOC107987142, UBE2G1, IL18R1, NAXE
